Set: cytoskeleton (GO:0005856)
Species: Drosophila melanogaster
Database: FlyEnrichr library GO Cellular Component 2018
Set type: genes annotated to a Gene Ontology cellular component

Genes (64):
- Abp1 (Actin binding protein 1)
- CalpA (Calpain-A)
- Cdc42 (Cell division cycle 42)
- CG11436 (uncharacterized protein)
- CG1674 (uncharacterized protein)
- CG17493 (uncharacterized protein)
- CG2113 (uncharacterized protein)
- CG30183 (uncharacterized protein)
- CG31802 (uncharacterized protein)
- CG34347 (uncharacterized protein)
- CG3630 (uncharacterized protein)
- CG7131 (uncharacterized protein)
- CG8176 (uncharacterized protein)
- cher (cheerio)
- ClC-a (Chloride channel-a)
- cora (coracle)
- DCX-EMAP (Doublecortin-domain-containing echinoderm-microtubule-associated protein)
- dnd (dead end)
- dnr1 (defense repressor 1)
- Dys (Dystrophin)
- ens (ensconsin)
- flr (flare)
- Frmd5 (FERM domain containing)
- futsch (futsch)
- hts (hu li tai shao)
- IRSp53 (Insulin receptor substrate 53 kDa)
- jvl (javelin-like)
- Kank (kank)
- l(2)gl (lethal (2) giant larvae)
- Mlp60A (Muscle LIM protein at 60A)
- Mlp84B (Muscle LIM protein at 84B)
- Moe (Moesin)
- Msp300 (Muscle-specific protein 300 kDa)
- mst (misato)
- Mtl (Mig-2-like)
- Orc6 (Origin recognition complex subunit 6)
- Pak (p21-activated kinase)
- parvin (parvin)
- pigs (pickled eggs)
- pnut (peanut)
- RhoBTB (Rho-related BTB domain containing)
- RhoL (Rho-like)
- RhoU (RhoU)
- Septin1 (Septin 1)
- Septin2 (Septin 2)
- Septin4 (Septin 4)
- Septin5 (Septin 5)
- shi (shibire)
- shot (short stop)
- Shroom
- sn (singed)
- spas (spastin)
- spdo (sanpodo)
- Spn (Spinophilin)
- Synd (Syndapin)
- Tes (Testin)
- tmod (tropomodulin)
- TTLL3A (Tubulin tyrosine ligase-like 3A)
- TTLL3B (Tubulin tyrosine ligase-like 3B)
- Unc-115a (Uncoordinated 115a)
- yrt (yurt)
- Zasp52 (Z band alternatively spliced PDZ-motif protein 52)
- zip (zipper)
- Zyx (Zyxin)
